# pentostatin

Organism: Homo sapiens
Source: DSigDB
Evidence: approved drug, PubChem bioassay activity

Targets (2):
- DRD3 (dopamine receptor D3)
- ADA (adenosine deaminase)
